Organism: Mus musculus
Source: miEAA, miRBase Seed family mature

microRNAs (1):
- mmu-miR-7012-3p

microRNA set: GACCUGU
